# OTUD4

Organism: Homo sapiens
Source: Harmonizome dataset Pathway Commons Protein-Protein Interactions
Set type: interacting protein
Association: protein-protein associations from low-throughput or high-throughput protein-protein interaction data
Measurement: association by data aggregation

OTU deubiquitinase 4. Alternatively spliced transcript variants have been found for this gene. The smaller protein isoform encoded by the shorter transcript variant is found only in HIV-1 infected cells. [provided by RefSeq, Jul 2010] (NCBI Entrez Gene Database, 54726)

Genes (489):
UBA1, GRIA4, TBL2, CAVIN3, EPC1, CSNK1A1, EHHADH, TRRAP, XYLT1, OPHN1, RPS27L, HIRA, PRRC2A, KIAA0319, CELF1, HNRNPF, RBM4, HOXA10, LOX, POLR3A, TAF2, KIF12, NAIP, FOSL2, BRWD1,
RUNX1, KRT8, LCN12, RRP36, CBFB, CCT3, FAM110B, CDK5RAP2, PCM1, MAGOH, GLA, GTF3C4, ILK, TRABD2A, ZBTB18, ADGRV1, BACH1, RUNX2, EEF1A1, RNPC3, DIAPH3, IL16, TENM2, JUN, MAP3K5,
CNOT4, SMC6, CTNNA1, NFIL3, PDCD7, TEX2, FASTKD1, KRT31, MYCBP, BUB1, SRRM1, H2AC4, TMPRSS11A, SPTAN1, FLNC, H3-3A, HERC1, CCDC77, HSPA9, APC, IGF2BP2, CAMSAP2, TPP1, SYNE1, MYH9,
ANLN, SCN3A, NUP98, RPTN, PSMD2, PSPC1, FMNL1, SF3A1, MIB1, CCNT1, HSPA1B, IQGAP3, PRPF31, HRNR, MAGI1, BANF1, NAV3, SPATA31H1, LBX2, PLOD2, SACS, ZFHX3, GSK3B, BAHCC1, C4A,
GABRR1, RBMS1, SACK1D, TAF15, STK38, SIPA1L3, INSM1, SUGP2, CCM2L, TUBB6, FYTTD1, CLNS1A, RALY, MYC, RICTOR, FOXC2, RAB11FIP5, SUCLG1, PDS5B, MAP2, KLF10, TAB1, RB1CC1, DSG1, SUPT16H,
CTNNB1, CTBP1, RUVBL2, CSMD2, ZC3H7B, IMMT, FAM117B, CSNK1E, WDR77, FXR2, MTRF1, SUN2, FZR1, CFL1, CELF2, SDHA, SGO2, NPTX2, OAT, TENT4A, ZZEF1, KLHL40, TEX15, HSP90AB1, ZMAT5,
ACTB, ZNF740, TNPO1, ENKD1, RRP1B, PADI2, PSMA3, ERI2, DDOST, NPEPPS, ITGAL, SLC25A10, FLII, ARG1, IQCB1, PTBP1, RRM1, CLEC3B, MYH2, H2BC14, XIRP1, GRK5, RBM10, PRG4, DPM1,
MYO18A, CEP170, FAF2, ADNP, BRD10, SHANK2, MATN4, DBT, PLEKHH1, CALD1, CSF1, UPF1, USP48, NCOR1, PCMTD2, FLNA, LRRFIP2, ZBTB40, MRTFA, PITX2, CSNK1D, MUC3A, RBM39, SETX, TRPM1,
CYBA, MAP3K7, ETV3, SNRPD2, SERPINH1, ARHGEF17, TUBB, ELFN1, UBTF, YWHAH, ACACA, TARDBP, SF3B1, RPP30, DNAJB12, DNAJA1, TMEM131L, NPR1, ABCA1, TMTC2, TUBA1A, ABCA9, RAG1, AGK, KALRN,
VPS33B, LUZP1, HSD17B4, MRGBP, MAPKAP1, AXIN1, ATP5PO, CDK5RAP3, ST6GALNAC6, AGPAT1, TNFRSF18, KRT85, GPHN, DENND6B, RPRD2, PRR5, DYNC1LI1, HSP90AA1, DNAJB1, PDHA2, HADHB, CFAP91, NARF, ATP5F1C, WIPF1,
PHF6, NOL8, BICRA, RIMS2, GIPC1, SACK1H, DNAH8, CNOT11, HLTF, BPTF, ACACB, DUSP15, FRMPD4, ZNF541, SMYD4, XPC, CLSTN1, TRAK1, MOG, XRCC6, ETV6, FERMT3, SH3RF1, MAP1A, UNC45A,
KCNG3, ZNF106, RBFA, ZNF703, CENPV, AGO2, DIRAS2, DHX58, ERP44, TNRC6B, CLASP2, CDV3, TNS2, ARID4B, SLC25A3, KANK2, AHNAK, ATAD3B, RBFOX2, RPS16, PPIH, TXN, DYNLL2, PTBP3, DDX24,
SMARCA5, MSH6, NMD3, MCTP2, SNRNP48, ARHGEF2, MFHAS1, PLA2G4A, DIP2B, BRF2, MED12L, RFX7, FRMD6, MAX, CLEC11A, SQOR, FN1, TRIM21, EXOSC1, SAMD9L, PDLIM4, CDC42EP1, CALCOCO2, ZC3H18, ALPK3,
PKM, OGT, FZD10, CACNA1G, PGD, MATR3, SBNO2, NOMO2, FANCM, TPH1, RPS21, MIDEAS, USP36, XKRX, H1-4, EIF4B, PFDN2, PHF20, KARS1, AHNAK2, CTR9, AIFM2, ELAVL1, HNRNPH1, TUBB3,
PPA2, RPS2, AJAP1, MAST4, CPSF2, SDF4, RALGAPA1, CDC14A, LAGE3, POP4, DENND3, ARFGAP1, HOXB5, MYO1D, CEP55, ATP6V1D, CNTN5, TUBB4B, MAP7D1, PRKAR1B, RPL26L1, BBS9, TUBB4A, EP400, CHAF1B,
NCOR2, CAMSAP3, SNRPF, TUBB2A, CROCC, DYNLRB1, PTBP2, ABCB1, PALD1, TRIM33, PSMC1, MUC5AC, MAP3K1, OBSCN, FRG1, TMBIM4, PUM1, SEC11C, HNRNPC, PHF5A, H1-1, TRAP1, ABRA, EIF3L, TNR,
PLEC, TUBA1B, PREX2, PRR11, DDX47, ZNF586, PPP2R3B, CDC26, POLG, GALK1, GPR158, IL1B, KRT36, UBA52, TUBA4A, PRMT5, MTOR, ZNF354B, GFPT1, SHE, ERBIN, CYP2U1, PIMREG, AIMP2, VIPAS39,
TUFM, SNX19, SPIN1, PRPF3, SF3B2, H2AZ1, KIF20B, ATG12, CDK17, ACTC1, LRP1B, PCBP2, IPO8, PPIP5K2, PHB2, SPTBN1, SMTN, HSPB1, STIP1, UQCRFS1, CKAP4, HMMR, USP10, KRT33B, DDX51,
AGO3, MRPL14, PUF60, ARID5B, AP4B1, SUCLG2, QPCTL, TMEM33, DACT1, UBC, WDFY3, YAF2, RBM14, RUNX1T1, KMT2A, LIMS1, LARS1, ADAMTS20, MYBBP1A, NRDC, PARP11, NPC1L1, GEMIN5, LGALS1, MAGEB10,
EIF4G2, LGALS7B, HNRNPUL1, TCF20, HK1, XRCC5, MCM4, ATM, MCF2L2, RAD50, TDG, BAG5, PML, HCFC2

Link: http://www.ncbi.nlm.nih.gov/gene/54726
